Kinase: CLK4 (CDC like kinase 4)
Species: Homo sapiens
Database: KEA3, PIPs library
Content: binding partners predicted by PIPs

Interacting proteins (15):
- CLK1 (CDC like kinase 1)
- DUSP1 (dual specificity phosphatase 1)
- DUSP10 (dual specificity phosphatase 10)
- DUSP14 (dual specificity phosphatase 14)
- DUSP16 (dual specificity phosphatase 16)
- DUSP18 (dual specificity phosphatase 18)
- DUSP19 (dual specificity phosphatase 19)
- DUSP2 (dual specificity phosphatase 2)
- DUSP21 (dual specificity phosphatase 21)
- DUSP4 (dual specificity phosphatase 4)
- DUSP6 (dual specificity phosphatase 6)
- DUSP8 (dual specificity phosphatase 8)
- PTPN2 (protein tyrosine phosphatase non-receptor type 2)
- SSH1 (slingshot protein phosphatase 1)
- SSH2 (slingshot protein phosphatase 2)
